hsa-miR-199a-3p
Homo sapiens, DIANA-TarBase v9

Genes raised by the microRNA, by qPCR (1):
- TGFB1 (transforming growth factor beta 1)

Targets supported by HITS-CLIP (1261):
SMARCA5, PHF20, TTBK2, FOXP2, ENSG00000267228, HSPA13, AGT, PTGFRN, COXFA4, QTMAN, FEN1, MAP3K12, ERO1A, HDLBP, PDIA3, ARHGAP26, SEZ6L, FH, PABPC4, SLC71A2, UPF2, STMN2, SLC39A6, ELP6, SLC30A1,
ATXN7, CDKAL1, TXNDC16, FKBP8, ATP6V1D, NTNG1, TUFM, UCK2, SHISA4, NUP107, MBTPS2, NEDD4L, CDC42, STT3B, EXT2, MET, TPR, CAND1, KDM5B, RUSC1, HYOU1, METAP1, KLF11, BIRC6, EIF4G3,
ATP6V1B2, DCUN1D3, CLCN4, SPAST, CXXC5, MEIS2, ADCY5, HEATR5B, TPT1, WDR17, ENSG00000285589, EI24, ENSG00000285816, EGR1, ATP5MC3, PNRC1, SLC27A2, EBPL, RTF2, SHC1, VIRMA, NPTXR, TBX3, DAD1, LANCL3,
SYNJ1, MMS22L, SYNPO2, KHSRP, CPQ, ZNF292, L3MBTL2, SATB2, TSPAN13, U2SURP, MAPK8, AP3M1, IL1RAPL1, PFKP, GOLGA2, GLRA2, IKBKB, NONO, EPHB6, UBE2I, MYO1D, SPRY4, RIOX1, ANO4, EPHA5,
CHMP5, CRELD1, DNAJC7, EIF2AK1, KIF5B, NR5A2, GRIK5, DARS1, ROCK2, ARHGAP6, CHST11, RPN2, CNTN1, AP3B1, DNAJC6, BDH1, WSCD1, ACSL6, CSMD1, ZFC3H1, TMUB2, RIMS2, CDV3, ELF2, CNIH1,
MICAL3, ADAM32, TNIK, SLC9A6, ZDHHC4, GSPT1, WBP1L, SEC62, EIF3D, GPRASP2, SLIT3, TBC1D15, MACROH2A1, COPS2, CHRM3, CMIP, DERL1, ABHD3, ADAMTS9, TRIQK, INTS14, GABRB2, NICN1, SIRPB1, MAP1A,
MRFAP1, POLE4, CXCL14, DIS3, FGF2, XPC, VEZF1, WT1, ANKH, MAPRE1, NUP133, STK39, QRICH1, CKAP5, PKM, ARPC1B, PLCD1, NFE2L1, SLC25A13, NACC1, SKA2, EEA1, TLN1, ZC3H6, EPC1,
HECTD4, FAM13C, KGD4, HTATSF1, REL, RGPD8, MBD2, OSBPL9, PPP6R3, ZMIZ2, GLOD4, PTPN4, GPS1, EIF4A2, GCLM, RGS4, BRWD1, SCN2A, CARNMT1, ENSG00000256206, ZDHHC18, IREB2, CCDC92, CHEK2, HMGA2,
PDS5B, MTMR9, DDX60, WDR91, ABCA3, GALNT7, MACF1, GLS, FHIP2A, FOXP4, PANK2, ENPP1, ENSG00000285283, SENP6, RBM4, ARVCF, EHD3, STRN3, BTG1, ATP2B2, SLIT1, ARFGEF3, AS3MT, CPEB3, COG5,
LIPT1, PBRM1, LUC7L3, ENOX1, GLB1, PLCE1, IGF1, RSPRY1, NALCN, RAB22A, FBXO2, ZNF24, CLTC, HNRNPH2, SLU7, TRIM59-IFT80, REEP2, EPHA4, NEUROD6, OSMR, UBE3B, YWHAZ, ANKRD52, WRN, CELF1,
PKIA, MRPL16, DNAJC18, RANBP2, NSMCE1, WDR20, COA7, DDHD2, YTHDC2, UBL4A, LNPEP, CHD9, MYOZ2, HSPA14, RHOBTB1, PLCB4, CYFIP1, MYCBP2, LOX, SYTL2, PEG3, MED31, SMOC1, VSIG10, SCN1A,
NDRG1, IDI1, DNAJB1, NDRG4, ULK1, ZFP91-CNTF, PALM2AKAP2, ENSG00000283189, ZNF318, PPP1R9A, BDNF, NAP1L2, NOA1, IMMT, NFATC3, RAP1GAP, TMEM161B, TM9SF4, ANK3, ECH1, DCTN5, TRIM32, MAP3K1, TSC22D2, BMP2K,
PRKCB, TMEM200B, ENSG00000269711, WEE1, ZNF236, SMIM13, PLP1, MTFR1L, PHLPP1, RALGAPB, MTHFR, CDH11, NFKB1, DCAF6, TJP1, MCM3, CYYR1, NAA50, PAPOLG, PATJ, LURAP1L, ZDHHC14, ACVR1, PPIP5K2, MYO5A,
HUWE1, GDI1, SLITRK1, SHPK, TMEM63B, PLEKHA5, SLC1A2, HNRNPA1L2, TSLIG2, SKIC2, GLO1, ATP2B1, POLR3F, BDP1, MINDY2, MBTD1, NHLRC2, WDR11, ERGIC3, RDH11, USP34, SEPT5-GP1BB, PABIR2, CFAP44, ZBTB18,
DYNLT2B, LTBP2, UBE3C, TWF1, KLF12, ATRX, C6orf62, UBE3A, PRKCI, MTF2, DNM1, MTA2, CHML, STRN, KAT2A, RANBP9, USP15, ANLN, CNEP1R1, PLXDC2, AGRN, ADNP2, ACAT2, CNIH4, PTPRU,
CTNND1, SLC25A36, PI4K2A, TMEM87A, HCFC2, YTHDC1, CFL2, SCN3A, DPYD, MGST2, UBE2V1, CLSTN2, ZNRF2, NR1D2, EIF2AK4, CITED2, SH3RF1, PDGFA, FBN1, PEDS1-UBE2V1, MEF2C, PSMA6, CCT8, ZZZ3, EMP1,
RHOA, HEMK2, WDFY3, RIC1, HDAC6, HERC1, EXT1, GUCD1, GTF3C1, ENSG00000260861, LMTK2, RPE, KAT6B, FHL1, RRAGB, NRXN3, KPNA1, SYT16, NUP153, TSG101, MAPK10, YWHAH, PHKA1, ZNF483, SCARB2,
SLITRK3, SLAIN1, ENSG00000256500, HDGFL3, PEG10, PGRMC1, MASP1, TRIM16, CACNB2, EMC8, ECE1, COASY, ERCC6, TGM2, ADSS2, NBEAL1, SLC39A4, TLR7, DUS2, DNAJC3, SLC44A5, GATAD2B, DHRS7B, CTTNBP2NL, TASOR,
VPS54, MEDAG, LRP1B, CHP1, AGAP1, NMRK2, CDH8, IFT80, GBA1, RIMS1, SUPT5H, HBP1, DHX9, TNKS, LRP11, RARS1, NDST3, ADD1, CPSF2, CSNK1G1, NAP1L3, DIP2B, PIK3CA, DDX6, CPEB4,
ZBTB1, PRTG, PIK3AP1, CCNYL1, NPNT, SAMD12, TMEM167B, PAIP1, PHF12, RBM6, ZBTB40, PPM1J, EIF6, ENSG00000284292, KCNH1, LMBR1, ADGRV1, NDUFS8, LIMCH1, NSD1, FN1, LEPROT, RCAN1, RXFP3, COL15A1,
SNRPC, SLC71A1, ZMYM6, WAPL, TMEM41B, CREBRF, LRP10, GNL3, TMEM50A, CSTF1, MST1, INPP5A, KAT2B, VWF, HEATR5A, NFATC2, KALRN, ZMAT5, PRR36, MBOAT2, CADM3, PALS2, RABGGTB, STOML2, RPS6KA5,
ADAR, HNRNPD, LRP8, ITPR2, ERCC6L2, DPP8, RAB3GAP2, TMEM138, ACBD6, ITGAV, WDTC1, CCT2, MYOM2, MTCL3, OTUD7B, EGFL8, FAM221A, PSMD12, MAN1C1, SSX2IP, ZDHHC9, PFKM, ADAM23, TMTC4, PRRC2C,
SOD1, RPS27A, ADCY8, PPP2CB, SOS2, NUDT5, KPNA6, DYNLL2, MAP3K5, RAPGEF5, IP6K3, ZFY, PSMA1, ARID1A, DNM1L, CEP55, PSME4, MDGA2, UBE2H, PSMD5, CRYM, LRRTM2, SMARCB1, ETV1, GOLM1,
UTRN, PRMT7, MFSD1, TRAPPC12, KCTD12, ENSG00000258674, BRD8, CLCN7, FGG, EML4, FRYL, DYNC2H1, ZHX2, CCT4, CNOT1, PDS5A, HACD3, PRKCE, PPP2CA, LAMB3, STAT5B, LRSAM1, EREG, XPNPEP1, MRE11,
ENSG00000262304, NOL4, NDUFA12, INTS10, LCORL, AXL, ABI1, HDAC3, KTN1, C6orf136, ABCG1, NXPE3, PKN2, TBL1XR1, FBXO28, GRID2, MTOR, ASCC3, USO1, GPSM2, MARCHF6, PSIP1, CPLANE1, PARP8, PCDHGC4,
MYO1B, ERBIN, RC3H2, ESRRG, TOGARAM1, CDC27, BLTP2, PSAP, GRB2, SLC36A1, LTBP3, LRP4, CSNK2A1, DST, CNTNAP1, SIX4, RAB21, ARMC8, MECR, ILF2, ELK3, VPS8, ZFAND3, CAMTA2, SLC19A2,
MED14, NECAP2, FIG4, IFNAR2-IL10RB, UFM1, BZW2, NRCAM, CPA2, ASXL3, MAGEL2, SMG7, DICER1, VCPIP1, RUNX1T1, VCP, ATP7A, CNTNAP2, TBPL1, TINAGL1, PICALM, MAP2K1, GULP1, PTPRM, DLG3, GRIN2B,
ACSS2, EHBP1L1, ELP1, CD151, ZNF710, PAK2, ACAA2, EML5, ARIH1, FAT4, ENSG00000271741, HMGN4, ORC3, OGT, PIGM, KDM3B, APBB3, RNF10, GOLGA5, ENSG00000267561, ECM1, HNRNPA3, NIPBL, ANGPT2, ATP8B1,
SLC29A2, SCN8A, ZNF592, UBE4A, ZMYM3, PCDH11X, MMGT1, STAMBPL1, PROSER1, ARHGAP10, RCC1L, ACSL4, RAPGEF4, VPS13A, RBMS1, IFNAR2, SHOC2, PARP2, SF1, UBR4, LRTM2, VPS26A, ENSG00000285943, LAMC1, AUP1,
SUB1, ITCH, DNAJA3, RCN1, CLCN3, YJEFN3, DCAF1, GTF2B, NDFIP2, ANXA2, NUP160, TRAM1L1, MADD, RANBP3L, MEF2A, ENSG00000249967, TXNIP, NXPH1, EPB41L2, ZNF362, ATM, ATXN7L1, SEPTIN3, SMU1, CACHD1,
SNN, MICU1, C19orf47, ANKRD40, SEPTIN7, ACTR6, CCNE1, ENSG00000289694, NFAT5, RPN1, FAM222B, RNF20, KARS1, FNIP1, CTNNA1, CCDC88A, IPO11, ABCA1, SH3D19, NINL, LRBA, SOD3, TGFB2, ENSG00000283761, CTSD,
PPP4R4, LMBRD2, TRIO, YAP1, KCTD16, NUP205, TXLNG, CYP7B1, CACNG7, LARP4, AOPEP, ACVRL1, YWHAQ, NEMF, VEGFA, PDPK1, AGPS, WWP1, SMAD1, DOCK4, NRXN1, HAT1, SLIT2, TACC2, CPSF6,
DCTN1, TENM3, FNDC3B, TLCD1, DIPK1B, ACVR2B, NRIP1, PREP, PDGFRA, ZZEF1, USP24, ENSG00000258790, ATP8A1, CDC50A, PIK3R1, SYNGR1, RAP1GDS1, ATXN7L3, ARHGEF12, LRRC7, CHD8, MYEF2, WDR47, SOX9, ANKMY2,
XPOT, CYLD, UHMK1, RGPD6, ATP10D, SIPA1L3, ZYG11B, TMEM101, WAC, FGFR1, RALGAPA1, PTPRN, SLC20A2, SEPTIN5, POLR2C, CCT6A, SOBP, OXR1, ENSG00000258466, KMT2A, MTMR6, TAF3, LMO3, ENSG00000284946, TNKS2,
POLA2, ENSG00000267261, NBEA, TRMT9B, ATP6V1C1, HELZ, NBEAL2, CACNG8, ZBTB20, ENSG00000288699, RNF11, DDX5, CCNC, CCND1, ABHD2, LRPPRC, UNC13B, IER3IP1, MAPK1, AKAP13, GTF2A1, SGIP1, SMAD2, EIF1, RRAGD,
ASNS, UNC13C, WNT5A, PPP2R2A, HSPD1, RAPH1, CTSC, TIMM8A, ECPAS, KCND2, RRAGC, DUSP3, CHL1, GAP43, TMX1, C14orf119, ZNF436, SLC23A2, EPHA7, FOXG1, PRC1, TTN, ZNF740, SBDS, AHI1,
MAP2, PCDH1, ALB, VCAN, BAMBI, CTNNB1, ADCY6, NALF1, HS2ST1, ADAM11, ZNF398, PTP4A2, SLC35H1, SEL1L, NCBP1, EDEM3, FMNL2, POMP, ACVR2A, KCNC2, CEP120, MAPK8IP3, CACNA2D1, TRPS1, TMEM144,
HIPK2, ADCY9, EFCAB14, OXSR1, SMARCC2, PTPRF, TUT4, INTS4, UBA6, SNAP23, KDM5C, DCAF12L2, PGM2L1, SNX3, ACTR3, ARID2, LBR, FAT3, ADAM10, GRK3, CELSR2, CDK17, ADPRH, RAPGEF2, WNK3,
LAMP1, PGRMC2, MMP16, MTHFD1L, TMEM176A, TMEM263, ENSG00000251537, MGAT4A, SF3B1, MKRN1, CHGB, TM9SF3, NCOR1, ENSG00000255330, FOXA2, YTHDF3, SYNGAP1, SERPINE2, EIF2S1, PDE3B, CSPP1, FAAH, KAT14, ANKRD26, SETD2,
POLR1B, NEMP2, LRIG2, MYO9A, ENSG00000281938, USP47, HCFC1, EIF1B, UACA, TRA2B, DDR1, ANKFY1, VLDLR, NEXMIF, ILDR2, MRPS31, CPD, AKIRIN1, ZNF652, CIP2A, KCNN3, MCU, EPB41L3, STXBP6, GNL3L,
EPG5, CBLB, SH2D3C, ARHGEF37, SEH1L, RORB, IDS, MECOM, E2F3, ATRN, RASGRP3, STEEP1, ALDH1A1, NDUFA1, PCDH9, ESYT1, DYNLT5, PLAAT1, APPL2, CD34, DHPS, BORCS7-ASMT, H1-3, TUG1, SON,
PITPNB, ENSG00000285991, HCCS, ITM2B, MVP, DENND5A, NNT, BMPR2, MAP4K2, TGIF1, FBXW4, RTF1, CPNE3, SPNS1, LIFR, DUSP8, OBSCN, SPART, DHX29, MFSD6, ATL3, CTCF, PHYHIPL, ENSG00000266997, PPM1A,
CCNT2, FGD4, SEMA6B, PPIG, MTMR4, KIAA1586, CCAR2, CHORDC1, CAMKV, ZMYM2, BCL7A, B3GALT5, RHEB, XPO6, RASA2, INTU, ARID4A, DHX30, ODC1, MANEAL, FBXL4, POLR2B, RMDN1, PIKFYVE, LRRN1,
CHD2, UBQLN1, ADCYAP1, REPS2, CSTPP1, HELQ, SDC2, TBC1D12, RPAP3, DYNC1H1, CTNNAL1, CUL4B, SRPK2, STMN4, CDKN2D, DIAPH1, PALB2, SHQ1, RSF1, ARHGAP20, WRAP53, ARHGAP19-SLIT1, INTS8, NKAP, ZBTB16,
BAG6, NCKAP1, TMEM67, MEF2D, UBE2Q1, ENSG00000288550, LMBR1L, TNRC6C, SCAI, CDC25C, RNF152, NMT1, HSPA2, AFF3, CROT, RGL1, LNX1, ARHGEF11, SSBP2, DIPK1A, DCUN1D4, CCDC158, C1QC, BCL2L13, RBL1,
FST, PXN, SLC4A10, NFS1, PSMG1, ALG8, PLAG1, RSAD1, MID2, DMXL2, ANKRD6, ZSWIM6, MAPKAPK5, NCOA4, TAF4, VPS39, SPTLC2, ACSL3, TMTC3, RANBP3, PPP4R1, ZBTB33, RBM15, KPNA3, ZEB2,
ATXN1, RASGRF2, CMTM4, AFF2, POLB, KPNA5, PPP2R1B, SLC8A1, VAC14, PIANP, FADS1, MCF2L, LTA4H, SORBS1, CEP290, ZDHHC17, IRF2BP2, AMER2, SMG1, TBC1D14, PPP2R5E, OSBPL3, FLT3, ACVR1C, PTPRT,
NAXE, RLIM, TMX2-CTNND1, TRAPPC5, EPHX1, PHB1, ARCN1, SLC20A1, PSD2, GRIN2A, ALDH8A1, TMEM184B, STAM, MAN2A1, CTSA, DHCR7, SMCHD1, ENSG00000241489, LONP2, ARHGAP12, CREBL2, BLTP1, NOVA1, XYLT1, BTF3,
EIF2A, FILIP1, NFYA, MSI2, CTBP1, MTCH1, DOP1A, ENSG00000261582, VAPA, KIF2A, DSTYK, TGFBR1, GPD2, NET1, ARF3, DCBLD2, PTEN, AFDN, TM4SF1, RELCH, RPAP1, GPR83, AK5, SENP5, SCFD1,
RABGAP1, ITGB4, WASHC4, SPON1, RCAN2, ADCY2, PDE3A, PAG1, MDH1, ST6GAL2, WDSUB1, ARPC1A, ENSG00000290315, APBB2, CDH2, CABYR, UBE2D3, CDK12, MZT1, RNF128, TANC2, THAP11, PCDH19, AZI2, PPT2-EGFL8,
PRR14L, INO80D, SAP130, TMEM237, RSBN1L, PCNX4, ENSG00000285238, PRKAR2A, PRKAB1, BAZ2B, STXBP5L

Targets supported by HITS-CLIP, Luciferase Reporter Assay (3):
- TAB3 (TGF-beta activated kinase 1 (MAP3K7) binding protein 3)
- FLT1 (fms related receptor tyrosine kinase 1)
- ZHX1 (zinc fingers and homeoboxes 1)

Targets supported by HITS-CLIP, PAR-CLIP (171):
ABI2, ABL2, ACVR1B, ADCY1, ADGRG6, ADNP, AGO1, AKT3, ANK2, ANKIB1, ANKRD17, AP1G1, AP1S2, APLP2, ARAP2, ARRDC3, ASH1L, ATG9A, ATP2A2, ATP6V1A, BAZ1B, BAZ2A, BCAR3, BNIP2, BRD4,
C5orf22, CAMTA1, CCNB1, CCNT1, CDC42SE2, CEP85L, CHD4, CHD7, CHPF, CPEB2, CRIPT, CSDE1, CSMD3, CSNK1A1, CSNK1G3, CUL5, DHX15, DHX36, DPF2, DUSP5, DYRK1A, EIF1AX, EIF3L, ELFN1, ELOVL5,
ENSG00000250644, ETF1, FAM120A, FAT1, FBXO33, FEM1C, FOS, FUBP1, FZD6, GAB1, GALNT1, GAN, GBF1, GNAS, GOLT1B, GPBP1L1, GPR176, HIPK3, HNRNPA2B1, HSP90AB1, HSPA8, ID4, IPO7, ITGB8, ITPK1,
ITPRID2, KDM6A, KLHL11, KMT2C, LARS1, LIN54, LIN7C, LONRF3, LRP6, LRRC8D, MAP3K2, MARF1, MBD6, MBNL1, MED13, MSL2, MXI1, NAA25, NACC2, NAP1L1, NFIA, NR3C1, NRAS, NUFIP2, OSBPL1A,
PALLD, PATL1, PCBP2, PCGF5, PCM1, PDCD4, PDE7A, PDE7B, PDZD8, PIK3CB, PLCG2, PPP4R2, PPTC7, PRKCSH, PRPF40A, PRUNE2, PTPN12, PURA, PWWP2A, RAB5B, RAN, RAP2A, RB1CC1, RBM22, RBM25,
RHOT1, RNF139, RNF141, RNF19A, RNF216, RPS6, RRAS2, SCAMP3, SEC24C, SESN1, SETD5, SHANK2, SKIL, SLC16A1, SLC25A3, SOCS5, SREBF2, SRPRA, SRSF1, STARD7, STXBP3, TANC1, TENT4B, TGIF2, THBS1,
TMEM170A, TMEM38B, TOX4, USF3, USP14, USP2, USP25, USP46, USP6NL, UTP20, VAMP3, VKORC1L1, WASF2, WNK1, WSB1, YWHAE, YWHAG, ZFHX4, ZFP91, ZMAT3, ZNF609

Targets supported by Luciferase Reporter Assay (1):
DNAJA4

Targets supported by PAR-CLIP (421):
ADAM9, ADGRA2, ADIPOR1, ADRA1B, AGGF1, AHNAK, ALG3, ALG5, ALS2, AMBRA1, AMOTL2, ANGEL1, AP5B1, APEX1, APP, ARF4, ARGLU1, ARHGDIA, ARL6IP1, ARLN, ARPP19, ASAH1, ASAP1, ASB7, ASXL2,
ATF1, ATF2, ATG101, ATG14, ATG4D, ATP1B1, B3GALT6, BAHD1, BAIAP2L1, BBX, BCL11A, BIRC5, BLCAP, BLOC1S4, BLOC1S6, BLTP3A, BMP2, BRPF3, BRWD3, BTBD3, BTF3L4, CA13, CAD, CAPZA1, CASC3,
CAVIN1, CBX5, CCAR1, CCND3, CD2AP, CDCA7, CDKN2AIP, CEMIP2, CEP97, CHIC1, CHTF8, CIZ1, CLIC4, CLPTM1, CNN2, COL2A1, COPB1, COPZ1, COQ3, COX15, CPSF7, CREBBP, CREBZF, CRK, CSNK1E,
CTC1, CYRIB, CYSTM1, DAB2, DAB2IP, DAP3, DCAF16, DDIT4, DENND1B, DEPDC1B, DNAJB12, DNAJB4, DNAJC21, DPH2, DRC4, E2F8, EDC4, EDEM2, EEFSEC, EEIG2, EFCAB8, EFHD2, EFNA2, EGLN1, EIF2B1,
EIF3E, EIF3F, EIF3M, ELF1, ELK1, ELOC, EMSY, ENSG00000263020, ETNK1, EWSR1, EXD2, EYA4, FAM199X, FARSA, FDFT1, FER, FGFR1OP2, FIGN, FN3KRP, FNDC3A, FOSB, FOXJ3, FOXN2, FRS2, FXN,
FXR1, G2E3, G3BP1, GAPVD1, GARRE1, GCN1, GHITM, GID8, GIN1, GNB1, GOT2, GPATCH2, GRAMD1A, GRAMD1B, GYS1, H2AC25, HECTD1, HEXD, HIF1A, HIVEP1, HK2, HNRNPLL, HNRNPUL1, HOXA9, HOXB7,
HSDL1, HSP90B1, HSPA5, INPP5K, ITGA5, ITGAE, ITPRIP, JAG2, JARID2, JMJD1C, JUN, JUP, KAZN, KDM2A, KDM3A, KIAA0319L, KIF21A, KIF3A, KLF5, KLHDC3, KMT2D, KMT2E, LCOR, LOC128125822, LRRC59,
LTAP1, LYRM4, LYSMD3, MACIR, MAML1, MAPKAP1, MATR3, MBD5, MBTPS1, MCM7, MDM2, MDN1, MEOX2, METTL16, METTL25B, MKLN1, MLEC, MOB4, MORC2, MORF4L2, MPDU1, MPV17L2, MRPL3, MRPL43, MRTFB,
MT-ND4, MTHFD2, MTSS2, MYLIP, NCOA3, NCSTN, NDEL1, NDUFAF6, NDUFC2, NECTIN3, NEK4, NFE2L2, NFIC, NFXL1, NIBAN2, NKAPD1, NOL6, NPTN, NR4A1, NSDHL, NUP155, NUP58, OGA, ORC1, OSBPL10,
PALM2, PANK1, PANK3, PARN, PARP1, PAWR, PCDH7, PERP, PGAP2, PGM3, PHF10, PIGB, PIGQ, PIK3C2B, PLD6, PLEKHA3, PLEKHF2, PLOD2, PNO1, PODXL, POLD1, POLR2K, POLR3A, POU2F1, PPARGC1A,
PPP1R12B, PPP6C, PRDM4, PRELID3B, PRPF38B, PRPF8, PSMD1, PTBP3, PTPN21, PUM1, PURB, QKI, QSER1, RAB35, RAB5C, RAB8B, RAD21, RARA, RBBP5, RBBP9, RBFOX2, RBM18, RBM26, RBM3, RBM39,
RBM47, RC3H1, RESF1, REST, REV3L, RFX7, RIF1, RNF111, RNF38, RNF5, RPA2, RPF2, RPL8, RPP30, RPP40, RPS11, RPS16, RPS4X, RTRAF, RXRA, SACS, SAV1, SCAMP1, SECISBP2L, SEMA7A,
SERTAD2, SETD6, SETDB1, SF3B3, SFN, SINHCAF, SKI, SKIDA1, SLC35E1, SLC38A1, SLC38A2, SLC39A10, SLC39A9, SLC4A7, SLC7A6, SLC9A3, SMARCA4, SMUG1, SNAP91, SNF8, SNX16, SORL1, SOX11, SP1, SP4,
SPIRE1, SRP68, SRRM2, SRSF9, SSRP1, STAG2, STIMATE, STMN1, STOM, STON1-GTF2A1L, STX16, SUGT1, SUMO3, SUN2, SURF4, SZRD1, TBC1D20, TBCB, TBL2, TES, TFRC, TGFBR3, THADA, THRAP3, TLK1,
TMED10, TMED4, TMED5, TMEM64, TMPO, TNRC6A, TOP2B, TOR3A, TRAF4, TRAM1, TRAPPC10, TRAPPC8, TRIB1, TRIM2, TRIM24, TRIM28, TTC33, TTC39C, TTPAL, TUBA1C, TWNK, TXN2, UBA1, UBAP2L, UBE2G1,
UBE2K, UBE2Q2, UBE2W, UBP1, UBR3, UBTF, UFC1, UGCG, UNC13A, USP10, USP9X, VANGL1, VGLL4, VIM, VTI1B, WASF1, WASHC5, WDR36, WDR76, WDR82, YIPF5, YTHDF1, ZBED4, ZBTB2, ZBTB25,
ZBTB34, ZBTB41, ZC3H12A, ZC3H7B, ZDHHC3, ZFR, ZNF100, ZNF142, ZNF143, ZNF148, ZNF281, ZNF460, ZNF462, ZNF518A, ZNF570, ZNF687, ZNF770, ZNF778, ZNF92, ZNHIT6, ZNRD2

Targets supported by qCLASH (2):
- CDC73 (cell division cycle 73)
- HIF1AN (hypoxia inducible factor 1 subunit alpha inhibitor)
